Organism: Homo sapiens
Source: miEAA, NPInter mature

microRNAs (1):
hsa-miR-874-3p

microRNA set: XLOC 008466
